# G protein-coupled adenosine receptor signaling pathway

Organism: Canis lupus familiaris
Source: Gene Ontology annotations
Aspect: biological process
Evidence codes: IBA biological aspect of ancestor; IEA electronic annotation

The series of molecular signals generated as a consequence of a receptor binding to extracellular adenosine and transmitting the signal to a heterotrimeric G-protein complex to initiate a change in cell activity.

Genes annotated directly (6):
- ADORA1 (adenosine A1 receptor): involved in, IEA
- ADORA3 (adenosine A3 receptor): involved in, IEA; IBA
- GNAI2 (G protein subunit alpha i2): involved in, IBA; IEA
- ADORA2B (adenosine A2b receptor): involved in, IEA
- P2RY12 (purinergic receptor P2Y12): involved in, IEA
- ADORA2A (adenosine A2a receptor): involved in, IEA; IBA

Identifier: GO:0001973
Synonyms: adenosine receptor signaling pathway, G-protein coupled; adenosine receptor signalling pathway; P1 receptor signaling pathway
Parent terms: is a G protein-coupled purinergic receptor signaling pathway
